Organism: Aspergillus nidulans FGSC A4
Source: Gene Ontology annotations
Aspect: cellular component
Evidence codes: IBA biological aspect of ancestor; IDA direct assay; IEA electronic annotation

Genes annotated directly (1):
- pkcA (protein kinase C pkcA): located in, IDA PMID:17118679

Genes annotated directly: located in, IEA (4):
- ANIA_03815 (protein spaA)
- ANIA_04685 (putative RAS small monomeric GTPase (Rsr1))
- ANIA_07030 (phosphatidylinositol-3-phosphate-binding protein BEM1)
- cdc42 (Rho family GTPase cdc42)

Genes annotated directly: is active in, IBA (8):
ANIA_01025, ANIA_01462, ANIA_03746, ANIA_05787, ANIA_07041, ANIA_11139, rgd1, sho1

Further genes annotated to more specific terms (67):
- sepA
- csmA
- camA
- ANIA_01953 (actin-related protein ArpA)
- ANIA_08862 (myosin 2)
- ANIA_11104 (WASP family protein)
- prm1 (pheromone-regulated protein PRM1)
- ANIA_03936 (uncharacterized protein)
- flbE (protein flbE)
- nap1 (histone chaperone NAP1)
- ANIA_06288 (protein mobA)
- dbp5 (ATP-dependent RNA helicase DBP5)
- ANIA_04085 (protein phosphatase 2A structural subunit TPD3)
- kin1 (protein kin1)
- bimG
- exo70
- ste7 (protein ste7)
- pfy1 (profilin)
- ANIA_02101 (protein migA)
- ANIA_02516 (amphiphysin)
- ste20
- AN11010
- ANIA_07077 (uncharacterized protein)
- mpkB (mitogen-activated serine/threonine-protein kinase mpkB)
- ANIA_09467 (protein phosphatase 2A regulatory subunit RTS1)
- ANIA_06685 (putative cellular morphogenesis protein (Rax2))
- chsA (chitin synthase class I)
- nudA (dynein heavy chain)
- hulA
- ANIA_05686 (tropomyosin tpmA)
- hymA (Mo25 family protein hymA)
- ANIA_05011 (putative integral plasma membrane protein)
- cdcA (phosphoprotein phosphatase CDC14)
- ANIA_00163 (rho GDP-dissociation inhibitor)
- ANIA_07093 (protein figB)
- teaR (protein teaR)
- chsC
- palI
- ANIA_07289 (twinfilin)
- ANIA_02756 (protein slaB)
- sac6 (fimbrin)
- ANIA_03036 (protein figA)
- ANIA_00462 (GTP-Rho binding exocyst subunit SEC3)
- ANIA_08769 (SNAP receptor SNC2)
- capA (adenylate cyclase-binding protein)
- ANIA_05529 (serine/threonine protein kinase CBK1)
- ANIA_07760 (BAR and SH3 domain-containing protein)
- myoA
- teaA (protein teaA)
- chsB (chitin synthase class II)
- ANIA_08831 (amphiphysin-like protein RVS161)
- ANIA_06112 (aminophospholipid-translocating P4-type ATPase DRS2)
- pbsA
- acnA
- ANIA_02269 (protein steC)
- ANIA_06341 (coronin)
- flbB (protein flbB)
- rho2 (putative Rho GTPase Rho 2)
- ANIA_04281 (Rab family GTPase ypt1)
- nudI (protein nudI)
- ANIA_01545 (protein phosphatase 2A regulatory subunit CDC55)
- ANIA_05592 (Rho family guanine nucleotide exchange factor CDC24)
- mipA
- ANIA_07252 (adaptor protein STE50)
- csmB (protein csmB)
- ANIA_03691 (putative AAA family ATPase)
- ssdA (mRNA-binding translational repressor SSD1)

GO term: site of polarized growth
Any part of a cell where non-isotropic growth takes place.
Identifier: GO:0030427
Parent terms: is a cellular anatomical structure
Child terms with annotated genes: incipient cellular bud site (7); polarisome (1); hyphal tip (29); cellular bud tip (9); cellular bud neck (17); growing cell tip (6); mating projection tip (25)
